Organism: Homo sapiens
Source: Harmonizome dataset TargetScan Predicted Nonconserved microRNA Targets
Set type: microRNA
Association: target gene-microRNA associations predicted using nonconserved miRNA seed sequences
Measurement: association by computational motif search

Genes (459):
ALDH1L2 SDHB TWSG1 LRRK2 TCEAL9 BET1L HINFP RTCA THUMPD3 DYNLT3 UBXN4 PCBP3 PLPP6 NME9 CEP152 WDR75 CARD6 ADAM28 KLHL7 GLRX3 RP2 SLC2A10 FLVCR2 LARP4 SLCO1B1
ZNF184 PFKM PABIR3 COL14A1 PILRA DIAPH2 DPY19L2 EAF2 USP45 OR2L13 NUP160 C15orf61 TGFBR1 UNC80 SLC5A7 KANSL3 ZPBP GUCY1B1 MCEE CHM OR12D3 ASB4 CXCL6 ITIH6 NKAIN2
PRDM2 KRT24 TRIM37 ANKRD20A4P SCEL PNPLA8 ABCA10 CALCRL USP38 CTBS ATP13A3 MEGF8 HIVEP2 CNTRL PLEKHG7 TIGIT ANGPTL5 SRR MEOX2 SEC22C ATOSA ARID1B CLUL1 VDAC1 PALM2AKAP2
EIF3J RETREG1 ATP6V1A ANKRD20A1 LGSN PRG4 THAP9 ANKRD20A2P PCDHB16 ANXA10 PDZRN3 VPS4B SLC38A6 COPA ANAPC7 RBM17 HNRNPLL FAM218A FER NR2E3 YIPF7 TLR4 CMTM6 NDUFA8 VPS54
CACNB4 TNFAIP6 ZNF606 C7orf57 RPE65 CIMIP6 EML1 PJA1 CFAP161 KLRD1 C1orf174 MRNIP ERAP1 TCN1 CFAP58 TMED5 DORIP1 MTFR1 FSD1L PTGR2 CEP43 ABCA6 TNFSF13B PPP5D1P PIWIL1
TXNDC12 CA5B FAM161B MSH4 CSNK1G1 MARCHF3 CCDC198 PTAR1 CFAP206 EFCAB13 G6PC2 TMEM223 ST8SIA6 NMT2 PRRG3 CT62 TYRP1 COLGALT2 DUSP14 RPS29 TTC39C SEC23IP SERPINA5 TCHHL1 HTR1F
GIMAP7 DYNC2H1 PTPRC PTPRQ RFTN2 LZIC BRWD3 MTHFD1 PSIP1 FUCA2 C4orf33 THBS2 OXNAD1 AIMP1 OLR1 C1orf198 CFAP97 NPY2R RSBN1L CAVIN2 CCSAP HUS1 TFAM PDZK1 NRG1
NAP1L1 RPGR UTP15 ZXDA TIGD6 RAD52 PECR ZDHHC7 GOLGA7 POU1F1 RANBP3L SYNCRIP RTKN2 PLEKHH2 ZNF557 WEE1 DUS4L PRKACB EXD1 SMAD9 ARPP21 CHGB PIGB DSG3 ZNF274
IQCH RBM11 PPIF SH3BGRL CYP3A7 RNASEH2B CCNG2 ACTR2 GPR160 MBD1 RLN1 LOC100507462 HMCN1 ZNF507 PPBP RGS13 CCSER2 GTPBP10 KIF3C CNGA3 NPEPPS HSD17B12 CASP8 SERPINA10 ATP6V1C2
GRM3 LAMA4 RAB11A RPRD1A FOXP1 LAMP2 MAGI3 SH2B3 YAE1 ZNF558 SLC66A1LP LYRM2 AICDA WDR3 CXCL5 PET117 PCMTD2 ZNF230 CRYZ ASPN SZT2 PLN LAMP3 CLCA2 HS3ST5
SCRN1 ABHD17B IDH3A GAB1 PCDHB4 RBM44 PGRMC1 KCND2 UNC50 STAT4 NRG3 GABPB1 PMP22 HDGFL3 ZMYM5 CCDC102B COL21A1 PTGS2 EYS AVPR1A CNOT4 RBM18 DOCK2 DPY19L4 ABAT
COL4A5 SEM1 CRYZL1 DENND5A CYP39A1 SEMA3C SLC12A8 ZXDC IDE SETD3 A1CF GPC5 ADAMTS14 ANKRD30B ADGRL3 SSX3 HDAC2 SLC13A3 HNRNPA2B1 ARMC2 RNF182 ZNF225 WASF3 LMTK2 MSR1
ZNF268 UGT2B17 SMURF2 DNAI4 CNGB1 HHEX SLC18A2 UGT2A1 UGT2A2 AFG2A SRSF7 PARP8 KIAA1217 OSTC MYOT PPP2R2D KIAA1143 RGN RMP64 USP13 PLPPR1 NT5E SULT1C4 MDFIC KIAA1328
WASHC4 MON2 RASGEF1A CREBL2 MKX VCF1 SUV39H2 GNAS RARB STK26 NFKBIZ SLC10A7 ABI3BP INSYN2A AQP4 REDIC1 ZNF687 WWP2 CAND1 SLC39A10 MTFMT HSDL1 RAD51B SLC60A1 PTGDR
BDH2 RAB33B TMEM106B HTR2C VPS13A FCER1A TAF12 GPM6B TECRL EFR3A C8orf34 TMEM87A SCNM1 ARHGAP42 ITGBL1 TINAG CTLA4 TFG ENPEP RAB21 PCDH9 ZNF792 MYBL1 CDC7 GLO1
TNFAIP8L2-SCNM1 GYPA PCLO MBD3L1 LIMS1 METTL21A ABCC6 POC1B KLHL2 COG6 HMMR PTCHD1 ATP5MC3 TBX18 IL1RAP PPFIA1 TARDBP LOC100505549 SRI FBXL3 SVIP SPRED2 CLEC7A HOMER1 ZCCHC7
PPFIA2 INVS LPAR6 NUSAP1 RADX MCCC2 CYP19A1 HBP1 KL KERA CSRNP2 RCBTB2 NTRK2 LMBRD1 EMC1 FHL2 SLC25A44 PCGF3 OLFML1 EPHA4 BLOC1S6 TTPA PRORP SYNPO2 CLDN1
TFPI SLC44A1 NUDT13 ELMOD2 CYBB CCPG1 POLR2C PPP3CA OMD ETFDH RRAGD TMEM35B LOC253044 ERI1 FARP1 STXBP4 FAT4 CD55 CATSPERT FOXR2 DNAH14 EWSR1 SNTN ZNF561 SLCO1A2
CNPY1 GSR C1QTNF3 SGPP1 MACIR CCNJ FEZ2 PRKCB MICU3

Set: hsa-miR-2053
microRNA 2053. microRNAs (miRNAs) are short (20-24 nt) non-coding RNAs that are involved in post-transcriptional regulation of gene expression in multicellular organisms by affecting both the stability and translation of mRNAs. miRNAs are transcribed by RNA polymerase II as part of capped and polyadenylated primary transcripts (pri-miRNAs) that can be either protein-coding or non-coding. The primary transcript is cleaved by the Drosha ribonuclease III enzyme to produce an approximately 70-nt stem-loop precursor miRNA (pre-miRNA), which is further cleaved by the cytoplasmic Dicer ribonuclease to generate the mature miRNA and antisense miRNA star (miRNA*) products. The mature miRNA is incorporated into a RNA-induced silencing complex (RISC), which recognizes target mRNAs through imperfect base pairing with the miRNA and most commonly results in translational inhibition or destabilization of the target mRNA. The RefSeq represents the predicted microRNA stem-loop. [provided by RefSeq, Sep 2009] (NCBI Entrez Gene Database, 100302225)
Link: http://www.targetscan.org/cgi-bin/targetscan/vert_70/targetscan.cgi?mirg=hsa-miR-2053
